microRNA set: NONMMUG031348
Species: Mus musculus
Database: miEAA, NPInter mature

microRNAs (4):
- mmu-miR-182-5p
- mmu-miR-1962
- mmu-miR-335-5p
- mmu-miR-485-5p
